microRNA set: ZNF682
Species: Homo sapiens
Database: miEAA, NPInter mature

microRNAs (22):
hsa-miR-34c-5p, hsa-miR-324-3p, hsa-miR-449b-3p, hsa-miR-215-5p, hsa-miR-876-5p, hsa-miR-9-5p, hsa-miR-23a-3p, hsa-miR-320c, hsa-miR-449a, hsa-miR-320d, hsa-miR-488-3p, hsa-miR-192-3p, hsa-miR-3064-3p, hsa-miR-4429, hsa-miR-23b-3p, hsa-miR-3167, hsa-miR-23c, hsa-miR-320b, hsa-miR-34a-3p, hsa-miR-130a-3p, hsa-miR-6504-3p, hsa-miR-25-3p
